PMC6350191 F6
Homo sapiens, Enrichr library PFOCR Pathways 2023

Study: PMC6350191
Set type: genes read from a pathway figure of a published paper
Resource: https://pfocr.wikipathways.org/

Genes (21):
- ATF2 (activating transcription factor 2)
- CD14 (CD14 molecule)
- DAXX (death domain associated protein)
- ECSIT (ECSIT signaling integrator)
- EGF (epidermal growth factor)
- EGFR (epidermal growth factor receptor)
- FAS (Fas cell surface death receptor)
- FLNA (filamin A)
- GCK (glucokinase)
- GRB2 (growth factor receptor bound protein 2)
- JUN (Jun proto-oncogene, AP-1 transcription factor subunit)
- MAX (MYC associated transcriptional regulator X)
- MKKS (MKKS centrosomal shuttling protein)
- MOS (MOS proto-oncogene, serine/threonine kinase)
- NF1 (neurofibromin 1)
- NGF (nerve growth factor)
- NLK (nemo like kinase)
- SRF (serum response factor)
- TAB2 (TGF-beta activated kinase 1 (MAP3K7) binding protein 2)
- TRA (T cell receptor alpha locus)
- TRAF2 (TNF receptor associated factor 2)
